Hugin neuron
Drosophila melanogaster, Alliance of Genome Resources curated wild-type expression

Neuron that expresses the prepropeptide gene Hugin (Melcher and Pankratz, 2005). These neurons have their cell bodies in the subesophageal zone (Melcher and Pankratz, 2005).

Identifier: FBbt:00110925
Synonyms: Hug neuron; Hugin cell
Parent terms: is a peptidergic neuron; is a CNS neuron
Child terms with annotated genes: larval Hugin neuron (5); adult Hugin neuron (2)

Genes expressed here (1):
- Hug (Hugin): (wandering third instar larval stage, in situ reporter) PMID:18820431; (wandering third instar larval stage, immunohistochemistry) PMID:18820431

Further genes annotated to more specific terms (5):
ChAT sNPF amon l(2)Mai179 CenB1A
